# ZNF446

Organism: Homo sapiens
Source: miEAA, miRTarBase mature

microRNAs (59):
- hsa-miR-106a-5p
- hsa-miR-106b-5p
- hsa-miR-1264
- hsa-miR-1267
- hsa-miR-1306-5p
- hsa-miR-17-5p
- hsa-miR-20a-5p
- hsa-miR-20b-5p
- hsa-miR-302a-3p
- hsa-miR-302b-3p
- hsa-miR-302c-3p
- hsa-miR-302d-3p
- hsa-miR-302e
- hsa-miR-3127-3p
- hsa-miR-3663-5p
- hsa-miR-3664-5p
- hsa-miR-367-5p
- hsa-miR-371a-5p
- hsa-miR-371b-5p
- hsa-miR-372-3p
- hsa-miR-372-5p
- hsa-miR-373-3p
- hsa-miR-373-5p
- hsa-miR-3973
- hsa-miR-4423-5p
- hsa-miR-4433a-3p
- hsa-miR-4433b-3p
- hsa-miR-4700-3p
- hsa-miR-4717-5p
- hsa-miR-4731-5p
- hsa-miR-4753-5p
- hsa-miR-5089-5p
- hsa-miR-512-3p
- hsa-miR-519d-3p
- hsa-miR-520a-3p
- hsa-miR-520b-3p
- hsa-miR-520c-3p
- hsa-miR-520d-3p
- hsa-miR-520e-3p
- hsa-miR-520g-3p
- hsa-miR-520h
- hsa-miR-526b-3p
- hsa-miR-5589-5p
- hsa-miR-6131
- hsa-miR-616-5p
- hsa-miR-619-5p
- hsa-miR-6501-5p
- hsa-miR-6504-3p
- hsa-miR-6506-5p
- hsa-miR-6756-3p
- hsa-miR-6768-3p
- hsa-miR-6780b-3p
- hsa-miR-6843-3p
- hsa-miR-6848-3p
- hsa-miR-6850-5p
- hsa-miR-6889-3p
- hsa-miR-7151-3p
- hsa-miR-744-3p
- hsa-miR-93-5p
